Organism: Homo sapiens
Source: TransmiR v3, ChIP-seq

Level 1: binding at a predicted promoter (217):
hsa-let-7c, hsa-mir-101-2, hsa-mir-10397, hsa-mir-10399, hsa-mir-103a-1, hsa-mir-10522, hsa-mir-10525, hsa-mir-10526, hsa-mir-107, hsa-mir-11181, hsa-mir-11401, hsa-mir-12113, hsa-mir-12118, hsa-mir-12120, hsa-mir-12126, hsa-mir-12128, hsa-mir-1226, hsa-mir-1243, hsa-mir-1245a, hsa-mir-125b-1, hsa-mir-125b-2, hsa-mir-1269a, hsa-mir-128-1, hsa-mir-1284, hsa-mir-1285-2,
hsa-mir-1287, hsa-mir-1293, hsa-mir-1296, hsa-mir-1302-6, hsa-mir-130a, hsa-mir-143, hsa-mir-145, hsa-mir-146b, hsa-mir-151a, hsa-mir-1537, hsa-mir-190b, hsa-mir-193b, hsa-mir-219a-1, hsa-mir-26b, hsa-mir-28, hsa-mir-3059, hsa-mir-3065, hsa-mir-3122, hsa-mir-3127, hsa-mir-3143, hsa-mir-3145, hsa-mir-3148, hsa-mir-3159, hsa-mir-3176, hsa-mir-3183,
hsa-mir-3194, hsa-mir-3196, hsa-mir-330, hsa-mir-339, hsa-mir-33b, hsa-mir-3605, hsa-mir-3606, hsa-mir-3614, hsa-mir-3617, hsa-mir-3657, hsa-mir-365a, hsa-mir-3660, hsa-mir-3661, hsa-mir-3666, hsa-mir-3675, hsa-mir-3679, hsa-mir-3688-2, hsa-mir-3691, hsa-mir-378h, hsa-mir-3910-1, hsa-mir-3926-2, hsa-mir-3941, hsa-mir-4256, hsa-mir-4260, hsa-mir-4282,
hsa-mir-4287, hsa-mir-4290, hsa-mir-4310, hsa-mir-4317, hsa-mir-4324, hsa-mir-4328, hsa-mir-4420, hsa-mir-4429, hsa-mir-4435-1, hsa-mir-4481, hsa-mir-4496, hsa-mir-4503, hsa-mir-4521, hsa-mir-4526, hsa-mir-4640, hsa-mir-4642, hsa-mir-4648, hsa-mir-4652, hsa-mir-4653, hsa-mir-4654, hsa-mir-4655, hsa-mir-4658, hsa-mir-466, hsa-mir-4663, hsa-mir-4667,
hsa-mir-4672, hsa-mir-4676, hsa-mir-4687, hsa-mir-4691, hsa-mir-4703, hsa-mir-4708, hsa-mir-4715, hsa-mir-4729, hsa-mir-4737, hsa-mir-4749, hsa-mir-4758, hsa-mir-4778, hsa-mir-4779, hsa-mir-4787, hsa-mir-4793, hsa-mir-4794, hsa-mir-4796, hsa-mir-484, hsa-mir-486-2, hsa-mir-491, hsa-mir-4999, hsa-mir-5004, hsa-mir-5087, hsa-mir-5186, hsa-mir-5190,
hsa-mir-5194, hsa-mir-5197, hsa-mir-548ai, hsa-mir-548ap, hsa-mir-548as, hsa-mir-548ay, hsa-mir-548d-1, hsa-mir-548s, hsa-mir-548v, hsa-mir-548z, hsa-mir-551a, hsa-mir-554, hsa-mir-556, hsa-mir-5587, hsa-mir-5590, hsa-mir-568, hsa-mir-5680, hsa-mir-5684, hsa-mir-5698, hsa-mir-5702, hsa-mir-5705, hsa-mir-5706, hsa-mir-572, hsa-mir-582, hsa-mir-587,
hsa-mir-591, hsa-mir-600, hsa-mir-601, hsa-mir-603, hsa-mir-6077, hsa-mir-6090, hsa-mir-611, hsa-mir-612, hsa-mir-6129, hsa-mir-6132, hsa-mir-616, hsa-mir-629, hsa-mir-630, hsa-mir-632, hsa-mir-633, hsa-mir-640, hsa-mir-6504, hsa-mir-6506, hsa-mir-6510, hsa-mir-6513, hsa-mir-6529, hsa-mir-661, hsa-mir-664b, hsa-mir-6729, hsa-mir-6731,
hsa-mir-6745, hsa-mir-6746, hsa-mir-6753, hsa-mir-6761, hsa-mir-6769b, hsa-mir-6772, hsa-mir-6777, hsa-mir-6780b, hsa-mir-6783, hsa-mir-6825, hsa-mir-6829, hsa-mir-6842, hsa-mir-6843, hsa-mir-6850, hsa-mir-6856, hsa-mir-6862-2, hsa-mir-6876, hsa-mir-6882, hsa-mir-6883, hsa-mir-7-1, hsa-mir-7109, hsa-mir-7113, hsa-mir-7150, hsa-mir-7153, hsa-mir-7159,
hsa-mir-7162, hsa-mir-7704, hsa-mir-7844, hsa-mir-7850, hsa-mir-7854, hsa-mir-7855, hsa-mir-7856, hsa-mir-7973-1, hsa-mir-7973-2, hsa-mir-7976, hsa-mir-8082, hsa-mir-8085, hsa-mir-921, hsa-mir-944, hsa-mir-9898, hsa-mir-9986, hsa-mir-99a

Level 2: binding at a promoter supported by high-throughput data (67):
- hsa-let-7a-2
- hsa-mir-100
- hsa-mir-103a-2
- hsa-mir-1303
- hsa-mir-135b
- hsa-mir-21
- hsa-mir-26a-2
- hsa-mir-301a
- hsa-mir-3064
- hsa-mir-3115
- hsa-mir-3119-2
- hsa-mir-3130-2
- hsa-mir-3150b
- hsa-mir-3158-1
- hsa-mir-3160-1
- hsa-mir-3163
- hsa-mir-3164
- hsa-mir-3189
- hsa-mir-33a
- hsa-mir-3652
- hsa-mir-4304
- hsa-mir-4307
- hsa-mir-4434
- hsa-mir-4451
- hsa-mir-4457
- hsa-mir-4458
- hsa-mir-4504
- hsa-mir-4506
- hsa-mir-4511
- hsa-mir-4515
- hsa-mir-4522
- hsa-mir-454
- hsa-mir-4646
- hsa-mir-4651
- hsa-mir-4706
- hsa-mir-4721
- hsa-mir-4765
- hsa-mir-4766
- hsa-mir-4795
- hsa-mir-4797
- hsa-mir-5009
- hsa-mir-5047
- hsa-mir-5089
- hsa-mir-5094
- hsa-mir-5187
- hsa-mir-548k
- hsa-mir-548o-2
- hsa-mir-552
- hsa-mir-5584
- hsa-mir-559
- hsa-mir-604
- hsa-mir-614
- hsa-mir-624
- hsa-mir-6516
- hsa-mir-6735
- hsa-mir-6737
- hsa-mir-6749
- hsa-mir-6750
- hsa-mir-6759
- hsa-mir-6762
- hsa-mir-6764
- hsa-mir-6816
- hsa-mir-6822
- hsa-mir-6831
- hsa-mir-6878
- hsa-mir-7706
- hsa-mir-938

Transcription factor: NKX2-1 (NK2 homeobox 1)
